Phenotype: enlarged occipital bone
Species: Mus musculus
Database: Mouse Genome Informatics, Mammalian Phenotype annotations of single-gene genotypes
Description: increased size of the bone at the lower, posterior part of the skull
Identifier: MP:0030287
Synonyms: increased occipital bone size; large occipital bone
Parent terms: is a abnormal occipital bone morphology
Child terms with annotated genes: broad occipital bone (1)

Genes whose perturbation gives this phenotype (1):
- Cacna1s (calcium channel, voltage-dependent, L type, alpha 1S subunit): Cacna1s<mdg>/Cacna1s<mdg> PMID:14300095

Further genes annotated to more specific terms (1):
Psip1
